microRNA set: P00060 Ubiquitin proteasome pathway
Species: Homo sapiens
Database: miEAA, miRWalk Pathways mature

microRNAs (87):
hsa-miR-346, hsa-miR-32-5p, hsa-miR-877-3p, hsa-miR-20a-5p, hsa-miR-106b-3p, hsa-miR-320c, hsa-miR-10b-5p, hsa-miR-106b-5p, hsa-miR-1301-3p, hsa-miR-149-5p, hsa-miR-93-3p, hsa-miR-423-5p, hsa-miR-7-5p, hsa-miR-26b-5p, hsa-miR-941, hsa-let-7e-5p, hsa-miR-99a-5p, hsa-miR-200a-3p, hsa-miR-15b-5p, hsa-let-7b-5p, hsa-miR-1229-3p, hsa-miR-16-5p, hsa-miR-193b-3p, hsa-miR-122-5p, hsa-miR-196a-5p,
hsa-miR-504-5p, hsa-miR-23b-3p, hsa-miR-222-3p, hsa-miR-615-3p, hsa-miR-25-3p, hsa-miR-96-5p, hsa-miR-140-3p, hsa-miR-26a-5p, hsa-miR-423-3p, hsa-miR-92a-3p, hsa-miR-18a-5p, hsa-miR-34a-5p, hsa-miR-210-3p, hsa-miR-124-3p, hsa-miR-331-3p, hsa-miR-31-5p, hsa-miR-375-3p, hsa-miR-183-5p, hsa-miR-1-3p, hsa-miR-143-3p, hsa-miR-605-5p, hsa-miR-151a-3p, hsa-miR-215-5p, hsa-miR-192-5p, hsa-miR-320a-3p,
hsa-miR-30c-5p, hsa-miR-125a-5p, hsa-miR-27b-3p, hsa-miR-3929, hsa-miR-10a-5p, hsa-miR-671-5p, hsa-miR-221-3p, hsa-miR-1226-3p, hsa-miR-484, hsa-miR-100-5p, hsa-miR-182-5p, hsa-miR-760, hsa-miR-93-5p, hsa-miR-330-5p, hsa-miR-188-5p, hsa-miR-17-3p, hsa-miR-361-5p, hsa-miR-125b-5p, hsa-miR-145-5p, hsa-miR-98-5p, hsa-let-7g-5p, hsa-miR-155-5p, hsa-miR-186-5p, hsa-miR-324-3p, hsa-miR-128-3p,
hsa-miR-17-5p, hsa-miR-18b-5p, hsa-miR-877-5p, hsa-let-7a-5p, hsa-miR-424-5p, hsa-miR-1180-3p, hsa-miR-24-3p, hsa-miR-181a-5p, hsa-miR-15a-5p, hsa-miR-744-5p, hsa-miR-101-3p, hsa-miR-324-5p
